Organism: Salmonella enterica Typhimurium LT2
Source: iModulonDB, dataset core
Method: independent component analysis of an RNA expression compendium
Expression variance explained: 0.71%

Member genes:
- thrA (STM0002): aspartokinase I [Amino acid transport and metabolism]
- thrB (STM0003): homoserine kinase [Nucleotide transport and metabolism]
- thrC (STM0004): threonine synthase [Amino acid transport and metabolism]
- leuD (STM0110): 3-isopropylmalate isomerase (dehydratase), subunit with LeuC [Amino acid transport and metabolism]
- leuC (STM0111): 3-isopropylmalate isomerase (dehydratase), subunit with LeuD [Amino acid transport and metabolism]
- leuB (STM0112): 3-isopropylmalate dehydrogenase [Energy production and conversion]
- leuA (STM0113): 2-isopropylmalate synthase [Amino acid transport and metabolism]
- ilvN (STM3795): acetolactate synthase I, small subunit [Amino acid transport and metabolism]
- ilvB (STM3796): acetolactate synthase I, large subunit [Coenzyme transport and metabolism]
- asnA (STM3877): asparagine synthetase A [Nucleotide transport and metabolism]
- ilvG (STM3901): acetolactate synthase II, large subunit [Coenzyme transport and metabolism]
- ilvM (STM3902): acetolactate synthase II, small subunit [Function unknown]
- ilvE (STM3903): branched-chain amino-acid aminotransferase [Amino acid transport and metabolism]
- ilvD (STM3904): dihydroxyacid dehydratase [Amino acid transport and metabolism]
- ilvA (STM3905): threonine deaminase [Amino acid transport and metabolism]
- ilvC (STM3909): ketol-acid reductoisomerase [Nucleotide transport and metabolism]

iModulon: leu-tRNA iModulon
Regulator: leu-tRNA
Category: Uncharacterized
Overlap with the known regulon: precision 100%, recall 62%
